abnormal seizure response to pharmacological agent
Mus musculus, Mouse Genome Informatics, Mammalian Phenotype annotations of single-gene genotypes

anomaly in the seizure activity response that is brought about by treatment with pharmacological agents

Identifier: MP:0000950
Parent terms: is a abnormal seizure response to inducing agent; is a abnormal behavioral response to xenobiotic
Child terms with annotated genes: decreased susceptibility to pharmacologically induced seizures (30); increased susceptibility to pharmacologically induced seizures (116)

Genes whose perturbation gives this phenotype (6):
- Aifm1 (apoptosis-inducing factor, mitochondrion-associated 1): Aifm1<Hq>/Aifm1<Hq> PMID:15703386; Aifm1<Hq>/Y PMID:15703386
- Chrna7 (cholinergic receptor, nicotinic, alpha polypeptide 7): Chrna7<tm1Bay>/Chrna7<tm1Bay> PMID:11834293
- Gria4 (glutamate receptor, ionotropic, AMPA4 (alpha 4)): Gria4<tm1Dgen>/Gria4<tm1Dgen>
- n-TRtct5 (nuclear encoded tRNA arginine 5 (anticodon TCT)): n-TRtct5<m1J>/n-TRtct5<m1J> PMID:32853550; n-TRtct5<tm1.1Slac>/n-TRtct5<tm1.1Slac> PMID:32853550; n-TRtct5<tm2.1Slac>/n-TRtct5<tm2.1Slac> PMID:32853550
- Nhlrc1 (NHL repeat containing 1): Nhlrc1<tm1(KOMP)Vlcg>/Nhlrc1<tm1(KOMP)Vlcg> PMID:24452334
- Szt1: Szt1/Szt1<+> PMID:12700166

Further genes annotated to more specific terms (141):
Adamts4 Akap5 Akt3 Alg13 Amph Ap3m2 Arhgap32 Arx Atp1a3 Atp6v1b2 Avpr1b Baiap3 Bhlhe40 Bsn Cacna1a Cacna1g Cacna2d2 Cdk5r1 Chrna4 Chrna5 Chrnb4 Cit Ckb Clcn3 Cln3
Cnr1 Cntn2 Coq8a Drd2 Ecpas Efhc1 Elfn1 Elfn2 Eml1 Faim2 Fgf14 Fgf22 Fgf7 Fzd9 Gabra1 Gabrb3 Gabrg2 Gal Gdi1 Gfap Glra1 Glra3 Gria3 Grik2 Grik5
Grin1 Grm5 Grm7 Gsg1l Hcn2 Hcrtr1 Htr1a Htr2c Htr4 Htr7 Igsf9 Impa1 Iqsec2 Jun Kcna1 Kcna2 Kcnc2 Kcnh3 Kcnip1 Kcnj6 Kcnk2 Kcnq2 Kcnt1 Kdm1a Kif4
Klk8 L2hgdh Lamp5 Letm1 Lgi1 Lhx6 Lrrc4b Mapk10 Mapt Mbnl2 Mc2r Mecp2 Mt3 Neurod2 Nos2 Npy Npy2r Nr4a3 Nrp2 Oprd1 P2rx6 Panx1 Pcmt1 Pde8a Pdyn
Phf6 Plaur Plcb1 Plcl1 Plppr5 Ppp1r9b Prickle1 Prickle2 Prrt2 Ptgs2 Ptpro Rbfox3 Rogdi Ryr2 Scn1a Scn2b Scn8a Serpine2 Sez6 Shank3 Sipa1l1 Slc10a4 Slc12a5 Slc12a6 Slc18a3
Slc1a2 Slc1a3 Slc4a10 Slc4a3 Slc6a11 Slc7a8 Slc9a6 Slitrk3 Stam Syngap1 Szt2 tmgc61 Trim3 Trpc5 Tubg1 Zbtb20
